ZNF384 (zinc finger protein 384) (part 3 of 4)
Homo sapiens, GTRD 20.06

Method: at least one ChIP-seq meta-cluster of the factor in the promoter, -1000 to +100 bp from the transcription start site

Bound genes, continued:
GAS5, GATA3, GATA4, GATAD2B, GATD1, GATM, GBA1LP, GBP1, GCC2, GCDH, GCLC, GCLM, GCN1, GCNT2, GCNT3, GDAP1, GDAP2, GDE1, GDF15, GDF5, GDI2, GDPD1, GDPD3, GEMIN2, GEMIN5,
GEMIN7, GEMIN8, GET3, GFAP, GFI1B, GFM1, GFPT2, GFRA1, GFRA2, GGA1, GGACT, GGCX, GGPS1, GGT1, GGT5, GHDC, GHET1, GHITM, GHR, GHRL, GHRLOS, GIGYF2, GINS3, GIPC3, GIT2,
GJA1, GJB1, GJC1, GK5, GLB1, GLCE, GLG1, GLI1, GLI2, GLIPR1L1, GLIS1, GLIS2-AS1, GLIS3, GLMP, GLO1, GLOD4, GLOD5, GLRX, GLRX5, GLS, GLS2, GLT1D1, GLT8D1, GLT8D2, GLTC1,
GLTPD2, GLUD1, GLUD1P2, GLUD1P3, GLYATL1-AS1, GLYR1, GM2A, GMCL1, GMCL1P2, GMDS, GMFB, GMNC, GMNN, GMPR, GNA11, GNA12, GNAI2, GNAL, GNAO1, GNAO1-DT, GNAS, GNAT1, GNB1, GNB1-DT, GNE,
GNG10, GNG11, GNL3, GNPAT, GNPDA1, GNPDA2, GNPNAT1, GNS, GOLGA1, GOLGA2P5, GOLGA3, GOLGA5, GOLGA7, GOLM1, GOLPH3, GOLPH3L, GON4L, GORAB, GORASP2, GOSR1, GOT1L1, GOT2, GOT2P3, GP6, GPA33,
GPALPP1, GPATCH1, GPATCH2L, GPATCH3, GPATCH4, GPATCH8, GPBP1L1, GPC6, GPCPD1, GPD2, GPI, GPKOW, GPLD1, GPM6A, GPM6B, GPN2, GPN3, GPR107, GPR132, GPR137, GPR143, GPR155, GPR15LG, GPR160, GPR161,
GPR162, GPR18, GPR183, GPR19, GPR32, GPR34, GPR37L1, GPR85, GPR87, GPRC5A, GPRC5B, GPRC5C, GPX4, GRAMD1A, GRAMD2A, GRAP2, GRASLND, GRB7, GREB1, GREB1L, GREM2, GRHL1, GRID1-AS2, GRID2, GRID2IP,
GRIK1-AS3, GRIK5, GRIP1, GRIP2, GRIPAP1, GRK4, GRM1, GRM4, GRM7-AS3, GRN, GRSF1, GS1-279B7.1, GSAP, GSDMB, GSDMD, GSPT1, GSTA4, GSTCD, GSTK1, GSTO1, GSTZ1, GTF2A1, GTF2A1-AS1, GTF2A2, GTF2B,
GTF2F1, GTF2F2, GTF2H1, GTF2H3, GTF2H5, GTF2I, GTF2IP12, GTF3A, GTF3C1, GTF3C2, GTF3C2-AS1, GTF3C3, GTF3C4, GTPBP1, GTPBP3, GTSF1, GUCA1B, GUCY1A1, GUSB, GUSBP1, GUSBP11, GYS1, H1-10, H2AC10P, H2AC16,
H2AC17, H2AC25, H2AX, H2BC10, H2BC12, H2BC14, H2BC16P, H2BC5, H2BP3, H3-3A, H3-5, H3C12, H3C4, H3C5P, H3C6, H3C8, H3C9P, H3P9, H4C11, H4C12, H4C16, H4C3, H4C4, H4C8, H6PD,
HAAO, HACD1, HACD2, HADH, HAGH, HAP1, HARBI1, HARS1, HAS2-AS1, HAS3, HAUS1, HAUS4, HAUS5, HAUS5-DT, HAUS6, HAUS8, HAVCR2, HAX1, HBP1, HBS1L, HBZ, HCAR2, HCAR3, HCFC1R1, HCFC2,
HCG27, HCRTR2, HDAC1, HDAC3, HDAC4, HDAC4-AS1, HDAC5, HDAC6, HDAC8, HDC, HDGF, HDGFL2, HDGFL3, HDHD3, HDLBP, HEATR1, HEATR4, HEATR5B, HEATR6, HEBP2, HECA, HECTD1, HECTD3, HECTD4, HELLS,
HELZ, HEMK1, HEMK2, HERC2, HERC2P9, HERC4, HERC6, HERPUD1, HERPUD2, HERPUD2-AS1, HES1, HEXB, HEXD, HEY1, HEY2-AS1, HFE, HGF, HGFAC, HGS, HHAT, HHEX, HHIP, HHIPL2, HIBADH, HIBCH,
HID1-AS1, HIF1A, HIF1A-AS3, HIF1AN, HIGD2B, HINFP, HINT1, HINT2, HINT3, HIP1R, HIPK1, HIPK1-AS1, HIRA, HIRAP1, HIRIP3, HIVEP1, HIVEP3, HK1, HLA-DQA1, HLA-DQB1, HLA-F, HLA-H, HLCS, HLCS-AS1, HLF,
HLTF, HLX, HM13, HMBOX1, HMBS, HMCN2, HMG20A, HMG20B, HMGA2, HMGB1, HMGB1P36, HMGB2, HMGB3P22, HMGB3P27, HMGB3P28, HMGB3P29, HMGB3P4, HMGCL, HMGCR, HMGN1, HMGN3, HMGN4, HMGN5, HMGXB3, HMOX1,
HMOX2, HNF1A-AS1, HNF4A-AS1, HNMT, HNRNPA0, HNRNPA1L2, HNRNPA1P27, HNRNPA3P2, HNRNPAB, HNRNPC, HNRNPD, HNRNPF, HNRNPH1, HNRNPH3, HNRNPK, HNRNPL, HNRNPLL, HNRNPM, HNRNPR, HNRNPU, HNRNPUL1, HNRNPUL2, HNRNPUL2-BSCL2, HOMER1, HOMER2,
HOMEZ, HOOK2, HOOK3, HORMAD1, HOTAIR, HOTAIRM1, HOXA-AS3, HOXA10, HOXA10-HOXA9, HOXA11, HOXA11-AS, HOXA13, HOXA3, HOXB-AS1, HOXB-AS3, HOXB2, HOXB3, HOXB4, HOXB5, HOXB7, HOXB8, HOXC-AS1, HOXC10, HOXC4, HOXC5,
HOXC6, HOXC9, HOXD11, HP1BP3, HPCAL1, HPGD, HPR, HPRT1P3, HPSE2, HRGP1, HRK, HROB, HS3ST1, HS6ST1, hsa-mir-423, HSD11B1L, HSD17B1-AS1, HSD17B11, HSD17B12, HSD17B13, HSD17B14, HSD17B2, HSD17B3, HSD17B3-AS1, HSD17B4,
HSD17B6, HSFY3P, HSH2D, HSP90AA1, HSP90AB1, HSPA1B, HSPA2, HSPA2-AS1, HSPA4L, HSPA9, HSPB6, HSPBAP1P1, HSPD1, HSPH1, HTD2, HTR3A, HTR3B, HUS1, HUWE1, HVCN1, HYCC1, HYCC2, HYKK, HYLS1, HYOU1-AS1,
IAH1, IBA57, IBTK, ICAM1, ICAM2, ICAM3, ICE1, ICE2, ID1, ID2, ID2-AS1, ID3, IDE, IDH2, IDH3A, IDH3B, IDO1, IER2, IER3, IER3IP1, IER5, IFFO1, IFI27L1, IFI27L2, IFI44L,
IFIT3, IFIT5, IFNG-AS1, IFNGR1, IFNGR2, IFNK, IFNLR1, IFRD2, IFT172, IFT20, IFT25, IFT56, IFT70B, IFT80, IFTAP, IGBP1, IGDCC3, IGF1R, IGF2, IGF2BP1, IGF2BP2, IGF2BP2-AS1, IGF2BP3, IGFL4, IGFLR1,
IGHEP2, IGHMBP2, IGHV3-50, IGHV3-57, IGHV4-30-2, IGHVII-78-1, IGHVIII-82, IGKV3D-7, IGLV2-33, IGLV5-37, IK, IKBKB, IKBKB-DT, IKBKE-AS1, IKBKG, IKZF3, IL10, IL10RB, IL11RA, IL12RB1, IL12RB2, IL13RA2, IL17RD, IL17RE, IL18R1,
IL1R1, IL1R2, IL1RAP, IL1RAPL2, IL1RN, IL23R, IL2RA, IL33R, IL34, IL3RA, IL4, IL40, IL4R, IL6, IL6ST, IL7R, IL9, ILF2, ILF3, ILF3-DT, IMMP1L, IMMT, IMP3, IMPA2, IMPDH2,
INAVA, INE1, ING1, ING3, ING4, ING5, INHA, INIP, INKA2, INO80, INO80B, INO80B-WBP1, INO80C, INO80D, INO80E, INPP1, INPP5B, INPP5K, INSL3, INSR, INTS1, INTS11, INTS12, INTS13, INTS14,
INTS15, INTS2, INTS3, INTS4, INTS5, INTS6, INTS6-AS1, INTS7, INTS8, INTS9, INTU, IP6K2, IPCEF1, IPMK, IPO11, IPO4, IPO5, IPO7, IPO8, IPPK, IQCE, IQCF6, IQCH, IQCK, IQGAP1,
IQGAP2, IRAG2, IRAK1, IRAK1BP1, IRAK2, IRAK4, IREB2, IRF2BP2, IRF2BPL, IRF6, IRGC, ISG20L2, ISLR, ISM2, ISOC2, IST1, ISY1, ITCH, ITFG1, ITFG2, ITFG2-AS1, ITGA1, ITGA10, ITGA11, ITGA2-AS1,
ITGA5, ITGA6, ITGA8, ITGAD, ITGAE, ITGAL, ITGB1-DT, ITGB2, ITGB3BP, ITGB5, ITGBL1, ITK, ITLN2, ITM2B, ITPA, ITPKB, ITPKB-IT1, ITPR1, ITPR1-DT, ITPR2, ITPR3, ITPRIP, ITPRIPL2, ITSN1, ITSN2,
IVNS1ABP, IWS1, IZUMO2, JADE1, JADE2, JAK1, JAKMIP2, JAM2, JARID2, JHY, JMJD1C, JMJD1C-AS1, JMJD4, JOSD1, JPT1, JPX, JSRP1, JTBP1, JUP, KAAG1, KALRN, KANK1, KANK2, KANK3, KANK4,
KANSL1, KANSL2, KANSL3, KARS1, KASH5, KAT2B, KAT5, KAT6A, KAT7, KAT8, KATNA1, KATNAL1, KATNAL2, KATNBL1, KBTBD4, KBTBD6, KBTBD7, KCNA7, KCNB1, KCNC2, KCNG3, KCNIP2, KCNIP3, KCNIP4, KCNJ11,
KCNJ13, KCNJ16, KCNJ9, KCNMA1, KCNN3, KCNN4, KCNQ2, KCNT1, KCNV2, KCTD1, KCTD13, KCTD14, KCTD19, KCTD2, KCTD3, KCTD5, KDELR1, KDM1A, KDM1B, KDM2A, KDM2B, KDM3A, KDM3B, KDM4A, KDM4C,
KDM5A, KDM5B, KDM5C, KDM5D, KDM8, KDSR, KEAP1, KGD4, KHDC1-AS1, KHDC3L, KHDC4, KHDRBS3, KIAA0319L, KIAA0586, KIAA1191, KIAA1217, KIAA2013, KIDINS220, KIF13A, KIF14, KIF16B, KIF17, KIF1B, KIF20B, KIF21A,
KIF22, KIF23, KIF23-AS1, KIF27, KIF2A, KIF2C, KIF3B, KIF5C, KIF6, KIF9, KIFAP3, KIFC1, KIFC3, KITLG, KIZ, KLC2, KLC3, KLC4, KLF14, KLF2-DT, KLF4, KLF5, KLF7, KLHDC1, KLHDC10,
KLHDC2, KLHDC4, KLHL11, KLHL12, KLHL13, KLHL14, KLHL24, KLHL27, KLHL31, KLHL32, KLHL36, KLHL7, KLHL8, KLK10, KLK15, KLK3, KLK5, KLK8, KLLN, KLRB1, KLRG2, KLRK1, KLRK1-AS1, KMO, KMT2C,
KMT2E, KNL1, KNSTRN, KNTC1, KPNA2, KPNA6, KPNA7, KPNB1, KPTN, KRABD2, KRAS, KRR1, KRT14, KRT18P25, KRT18P5, KRT18P57, KRT18P67, KRT18P9, KRT19, KRT19P2, KRT20, KRT7, KRT79, KRT8, KRT8P12,
KRT8P3, KRT8P43, KRTAP10-11, KRTAP12-3, KRTAP3-1, KRTAP4-1, KRTAP5-1, KRTAP5-11, KRTDAP, KSR1, KTN1, KXD1, KYAT1, L1CAM, L3HYPDH, L3MBTL3, LACTB2-AS1, LAIR1, LAMA4, LAMB1, LAMB2, LAMB4, LAMC2, LAMP2, LAMP5-AS1,
LAMTOR2, LAMTOR4, LAMTOR5-AS1, LANCL2, LAP3, LAPTM4A, LAPTM4B, LARGE1, LARP4, LARP7P4, LARS1, LARS2, LASP1, LATS2, LBHD1, LBP, LBR, LCA5, LCK, LCLAT1, LCMT1-AS2, LCMT2, LCN12, LCN8, LCOR,
LCORL, LCP1, LCT, LDB1, LDC1P, LDHA, LDHBP1, LDHD, LDLR, LDLRAD2, LEF1, LEFTY3P, LEMD1, LEMD1-AS1, LENG9, LEPROTL1, LETM1, LETM2, LETMD1, LETR1, LGALS12, LGALS14, LGALS2, LGALS3BP, LGALS4,
LGALS8, LGALS8-AS1, LGALSL, LGI1, LGMN, LGR4, LGR5, LGR6, LHX1, LHX1-DT, LIFR, LIG4, LILRP2, LIMA1, LIMCH1, LIMK1, LIMS1, LIMS2, LIN28B, LIN37, LIN54, LIN7A, LIN7C, LIN9, LINC-PINT,
LINC00114, LINC00173, LINC00216, LINC00222, LINC00229, LINC00254, LINC00261, LINC00283, LINC00310, LINC00316, LINC00324, LINC00339, LINC00345, LINC00351, LINC00410, LINC00458, LINC00463, LINC00486, LINC00554, LINC00581, LINC00602, LINC00632, LINC00661, LINC00662, LINC00667,
LINC00670, LINC00680, LINC00690, LINC00707, LINC00837, LINC00853, LINC00856, LINC00892, LINC00933, LINC00934, LINC00941, LINC00942, LINC00974, LINC00987, LINC01010, LINC01011, LINC01012, LINC01040, LINC01053, LINC01089, LINC01090, LINC01100, LINC01101, LINC01102, LINC01108,
LINC01116, LINC01126, LINC01134, LINC01139, LINC01140, LINC01164, LINC01180, LINC01192, LINC01198, LINC01206, LINC01216, LINC01251, LINC01260, LINC01273, LINC01278, LINC01293, LINC01310, LINC01331, LINC01343, LINC01350, LINC01354, LINC01359, LINC01393, LINC01411, LINC01426,
LINC01455, LINC01485, LINC01535, LINC01547, LINC01549, LINC01600, LINC01619, LINC01623, LINC01625, LINC01635, LINC01641, LINC01643, LINC01766, LINC01767, LINC01772, LINC01775, LINC01782, LINC01791, LINC01821, LINC01829, LINC01844, LINC01852, LINC01853, LINC01864, LINC01909,
LINC01931, LINC01946, LINC01960, LINC01968, LINC01990, LINC01999, LINC02002, LINC02015, LINC02029, LINC02032, LINC02075, LINC02118, LINC02126, LINC02191, LINC02194, LINC02200, LINC02201, LINC02202, LINC02225, LINC02227, LINC02236, LINC02242, LINC02268, LINC02289, LINC02299,
LINC02331, LINC02345, LINC02351, LINC02412, LINC02453, LINC02461, LINC02481, LINC02541, LINC02608, LINC02613, LINC02617, LINC02639, LINC02643, LINC02679, LINC02737, LINC02739, LINC02752, LINC02762, LINC02777, LINC02783, LINC02790, LINC02800, LINC02823, LINC02828, LINC02853,
LINC02872, LINC02901, LINC02944, LINC02951, LINC02985, LINC03016, LINC03034, LINC03050, LINC03152, LINC03223, LINGO3, LIPT2, LIPT2-AS1, LITAF, LITAFD, LIX1L-AS1, LLGL2, LMAN1L, LMBR1, LMF1, LMLN, LMNA, LMNB2, LMO2, LMO3,
LMO4, LMO7, LMOD3, LNC-LBCS, LNCATV, LNPEP, LOC100128093, LOC100128362, LOC100128373, LOC100128833, LOC100129923, LOC100130018, LOC100130268, LOC100130612, LOC100132524, LOC100133316, LOC100287498, LOC100287856, LOC100288233, LOC100288637, LOC100419503, LOC100419761, LOC100419859, LOC100420066, LOC100420205,
LOC100420226, LOC100420325, LOC100420531, LOC100420944, LOC100420981, LOC100420990, LOC100421173, LOC100421782, LOC100422287, LOC100422399, LOC100422548, LOC100422614, LOC100505985, LOC100506474, LOC100652967, LOC101926948, LOC101927143, LOC101927164, LOC101927237, LOC101927344, LOC101927609, LOC101927687, LOC101927708, LOC101927727, LOC101928628,
LOC101928782, LOC101928796, LOC101928850, LOC101929053, LOC101929698, LOC101930100, LOC102723341, LOC102723413, LOC102723896, LOC102724511, LOC102724768, LOC105369167, LOC105369187, LOC105370103, LOC105370532, LOC105370769, LOC105370791, LOC105370969, LOC105371143, LOC105371240, LOC105371574, LOC105371597, LOC105371734, LOC105371789, LOC105372143,
LOC105372155, LOC105372441, LOC105372705, LOC105373314, LOC105373496, LOC105373888, LOC105374971, LOC105375878, LOC105379301, LOC107984322, LOC107984365, LOC107984643, LOC107984970, LOC107985453, LOC107985688, LOC107987142, LOC112267969, LOC112268198, LOC117779438, LOC119746555, LOC124900178, LOC124900182, LOC124900183, LOC124900193, LOC124900198,
LOC124900205, LOC124900226, LOC124900227, LOC124900230, LOC124900261, LOC124900265, LOC124900271, LOC124900293, LOC124900295, LOC124900329, LOC124900330, LOC124900332, LOC124900339, LOC124900342, LOC124900351, LOC124900366, LOC124900372, LOC124900380, LOC124900382, LOC124900395, LOC124900396, LOC124900397, LOC124900398, LOC124900402, LOC124900419,
LOC124900421, LOC124900425, LOC124900428, LOC124900437, LOC124900443, LOC124900452, LOC124900454, LOC124900457, LOC124900464, LOC124900498, LOC124900531, LOC124900533, LOC124900542, LOC124900559, LOC124900564, LOC124900887, LOC124901582, LOC124901856, LOC124901861, LOC124902076, LOC124902108, LOC124902280, LOC124902338, LOC124902572, LOC124902769,
LOC124902860, LOC124902940, LOC124903099, LOC124903100, LOC124903372, LOC124903629, LOC124903931, LOC124904116, LOC124904153, LOC124904242, LOC124904362, LOC124904542, LOC124904686, LOC124904687, LOC124904769, LOC124904813, LOC124904917, LOC124904972, LOC124904975, LOC124905013, LOC124905040, LOC124905067, LOC124905266, LOC124905267, LOC124906143,
LOC124906145, LOC124906195, LOC124906209, LOC124906378, LOC127814295, LOC154449, LOC283683, LOC284788, LOC317727, LOC400347, LOC646548, LOC728660, LOC729707, LOH12CR2, LONP1, LONP2, LONRF1, LOXL1, LOXL1-AS1, LOXL2, LOXL3, LPAR2, LPAR6, LPCAT2, LPCAT3,
LPCAT4, LPGAT1-AS1, LPGAT1P1, LPIN1, LPIN2, LPO, LPP, LPXN, LRAT, LRCH3, LRG1, LRIG2, LRIG3, LRMDA, LRP1, LRP11, LRP1B, LRP4, LRP6, LRPPRC, LRR1, LRRC1, LRRC17, LRRC19, LRRC27,
LRRC28, LRRC34, LRRC37A, LRRC37A3, LRRC37B, LRRC41, LRRC43, LRRC49, LRRC4C, LRRC51, LRRC52, LRRC58, LRRC59, LRRC63, LRRC7, LRRC70, LRRC77P, LRRC8E, LRRFIP2, LRRN1, LRRN3, LRSAM1, LRWD1, LSM10, LSM12,
LSM14A, LSM14B, LSM2, LSM4, LSM5, LSP1P1, LTA, LTA4H, LTAP1, LTB4R, LTB4R2, LTBP3, LTBP4, LTF, LTN1, LTO1, LTV1, LUC7L, LUC7L2, LUC7L3, LURAP1, LUZP1, LXN, LY6G5C, LY6K,
LYPD3, LYPD4, LYPD5, LYPLA2, LYPLAL1, LYPLAL1-DT, LYRM1, LYRM2, LYRM4, LYRM7, LYRM9, LYSMD1, LYST, LYZ, LZTFL1, LZTS1, LZTS3, MAB21L3, MACF1, MACROH2A1, MAD1L1, MAEA, MAEL, MAFA, MAFF,
MAFTRR, MAGED1, MAGEF1, MAGI1, MAGOH-DT, MAIP1, MAJIN, MALAT1, MALSU1, MAML1, MAML3, MAMSTR, MAN1A1, MAN2A1, MAN2C1, MANBA, MANBAL, MANSC1, MAP1A, MAP1B, MAP1LC3B, MAP1S, MAP2, MAP2K1, MAP2K2,
MAP2K4, MAP2K5, MAP2K6, MAP3K10, MAP3K11, MAP3K13, MAP3K15, MAP3K19, MAP3K20, MAP3K3, MAP3K7, MAP3K7CL, MAP3K9, MAP4, MAP4K1, MAP4K3, MAP4K3-DT, MAP4K5, MAP6, MAP7D1, MAP7D3, MAPDA, MAPK14, MAPK3, MAPK6,
MAPK8, MAPK8IP2, MAPK8IP3, MAPK9-DT, MAPKAP1, MAPKAPK5, MAPKAPK5-AS1, MAPKBP1, MAPRE1, MAPRE3, MAPT, MARCHF10, MARCHF10-AS1, MARCHF2, MARCHF5, MARCHF6, MARCHF7, MARCHF9, MARCKS, MARF1, MARK1, MARK2, MARK2P11, MARK2P12, MARK2P18,
MARK2P4, MARK3, MARK4, MARS1, MARVELD2, MASCRNA, MASP1, MASP2, MAST1, MAST3, MAST4, MASTL, MAT1A, MAT2A, MAT2B, MATK, MATN1-AS1, MATN3, MATR3, MAU2, MAVS, MAX, MAX-AS1, MAZ, MB,
MBD3, MBD5, MBIP, MBL1P, MBLAC1, MBLAC2, MBNL1-AS1, MBNL2, MBNL3, MBOAT2, MBTD1, MBTPS2, MCAT, MCC, MCCC1, MCCC2, MCCD1, MCF2, MCFD2, MCHR1, MCL1, MCM2, MCM3, MCM3AP, MCM5,
MCM6, MCM7, MCOLN2, MCPH1, MCTS1, MCU, MCUB, MDC1, MDC1-AS1, MDGA1, MDH1, MDK, MDM4, MDP1, ME2, MEA1, MEAK7, MECOM, MECP2, MECR, MED1, MED12L, MED13, MED14, MED15,
MED15P6, MED17, MED19, MED21, MED23, MED27, MED28, MED4, MED6, MED7, MEF2C, MEF2C-AS1, MEFV, MEGF11, MEGF8, MEGF9, MEIG1, MEIOB, MEIOSIN, MEIS1, MEIS1-AS2, MEIS2, MELTF, MEMO1P4, MEOX1,
MESD, MEST, MET, METAP1D, METAP2, Metazoa_SRP, METTL13, METTL15, METTL16, METTL18, METTL21A, METTL22, METTL23, METTL25, METTL25B, METTL2B, METTL5, METTL5P2, METTL6, METTL8, METTL9, MFAP1, MFAP3, MFAP5, MFF,
MFF-DT, MFGE8, MFN1, MFN2, MFSD11, MFSD12, MFSD2A, MFSD6, MFSD8, MGRN1, MGST3, MIA3, MICAL1, MICAL2, MICB, MICF, MICOS10, MICOS10-DT, MICU1, MID1IP1, MIDEAS, MIDEAS-AS1, MIDN, MIEF1, MIER3,
MIGA1, MIGA2, MIIP, MIPEPP3, MIPOL1, MIR100HG, MIR1205, MIR1238, MIR1243, MIR1245B, MIR1255A, MIR1271, MIR1273C, MIR1279, MIR129-2, MIR1293, MIR1295A, MIR148B, MIR153-1, MIR16-1, MIR17HG, MIR193B, MIR193BHG, MIR2113HG, MIR298,
MIR300, MIR302A, MIR302C, MIR302CHG, MIR302D, MIR3120, MIR3128, MIR3129, MIR3139, MIR3141, MIR3145, MIR3168, MIR3173, MIR3180-4, MIR3189, MIR34AHG, MIR3613, MIR3616, MIR3649, MIR3666, MIR367, MIR3680-2, MIR3908, MIR3926-2, MIR3928,
MIR3936HG, MIR3976HG, MIR3977, MIR4252, MIR4257, MIR4270, MIR4279, MIR4288, MIR4295, MIR4325, MIR4330, MIR4422HG, MIR4435-2HG, MIR4451, MIR4477B, MIR449B, MIR449C, MIR4502, MIR4524B, MIR4526, MIR4529, MIR4634, MIR4666A, MIR4668, MIR4672,
MIR4682, MIR4714, MIR4727, MIR4728, MIR4733, MIR4733HG, MIR4740, MIR4748, MIR4753, MIR4755, MIR4767, MIR4768, MIR4797, MIR4799, MIR4804, MIR486-1, MIR503, MIR505, MIR5094, MIR513B, MIR517B, MIR5190, MIR542, MIR544B, MIR548A1,
MIR548AA2, MIR548AQ, MIR548D2, MIR548P, MIR553, MIR5580, MIR5581, MIR5588, MIR5591, MIR5695, MIR5696, MIR5704, MIR5708, MIR573, MIR577, MIR578, MIR581, MIR583HG, MIR604, MIR606, MIR607, MIR6085, MIR6089, MIR6129, MIR615,
MIR624, MIR629, MIR644A, MIR648, MIR6514, MIR659, MIR6731, MIR6747, MIR6757, MIR6768, MIR6769B, MIR6782, MIR6792, MIR6841, MIR6876, MIR7-2, MIR7-3, MIR7-3HG, MIR7161, MIR766, MIR7845, MIR8055, MIR8059, MIR8082, MIR99AHG,
MIRLET7IHG, MIS18A, MISFA, MKI67, MKKS, MKLN1, MKLN1-AS, MKNK2, MKRN1, MKRN2, MKS1, MLC1, MLEC, MLH3, MLLT1, MLLT10, MLLT11, MLLT6, MLST8, MLXIP, MLXIPL, MMACHCP1, MMADHC-DT, MME, MMP24,
MMP24OS, MMP7, MMS19, MMS22L, MNAT1, MND1, MNT, MOB1A, MOB3A, MOGAT3, MOGS, MOK, MON1A, MORC3, MORF4L1, MORF4L2, MORN1, MORN2, MOV10, MOV10L1, MPC2, MPDZ, MPHOSPH9, MPI, MPLKIP,
MPND, MPP1, MPP2, MPP3, MPP4, MPP7, MPPE1, MPPE1P2, MPRIP, MPV17, MPZ, MPZL1, MPZL2, MRAS, MRC1, MREG, MREGP1, MRFAP1, MRFAP1L1, MRGBP, MRNIP, MRNIP-DT, MROH7, MRPL1, MRPL15,
MRPL16, MRPL17, MRPL21, MRPL22, MRPL32, MRPL34, MRPL35, MRPL36, MRPL37, MRPL4, MRPL40, MRPL42, MRPL44, MRPL45, MRPL46, MRPL53, MRPL58, MRPL9, MRPS10, MRPS12, MRPS14, MRPS15, MRPS17, MRPS17P1, MRPS18CP7,
MRPS22, MRPS23, MRPS31, MRPS31P1, MRPS31P5, MRPS33, MRPS9-AS2, MRS2, MRTFA, MRTFB, MS4A10, MSANTD3, MSC-AS1, MSH2, MSH5, MSH5-SAPCD1, MSI2, MSL1, MSL2, MSL3, MSRA, MSRB2, MSX2, MT-ND4, MT-ND4L,
MT-TH, MT-TL2, MT-TR, MT-TS2, MT1E, MT1F, MT1HL1, MTA3, MTAP, MTATP6P21, MTCH2, MTCL1, MTCO3P12, MTCO3P41, MTCO3P46, MTCO3P47, MTCYBP6, MTF2, MTFMT, MTG2, MTHFD1L, MTHFD2P3, MTIF2, MTIF3, MTMR1,
MTMR3, MTMR7, MTMR9, MTNAP1, MTNAP1P1, MTND2P9, MTND3P25, MTND3P8, MTND4LP13, MTND4LP21, MTND4P23, MTND5P31, MTND6P14, MTO1, MTPAP, MTPN, MTR, MTRES1, MTRES1P1, MTREX, MTRFR, MTRR, MTTP, MTUS1, MTUS2,
MTX1LP, MUC13, MUC19, MUTYH, MVB12A, MVD, MVP, MXD4, MXI1, MXRA7, MXRA8, MYB, MYBL1, MYBL2, MYCBP2, MYCBPAP, MYDGF, MYG1, MYH10, MYH11, MYH14, MYL4, MYL6, MYL6B, MYLIP,
MYNN, MYO10, MYO15B, MYO16, MYO18A, MYO18B, MYO19, MYO1A, MYO1B, MYO1B-AS1, MYO1C, MYO1D, MYO1E, MYO1F, MYO1H, MYO3B, MYO5A, MYO9A, MYO9A-AS1, MYOM2, MYOT, MYOZ3, MYRFL, MYSM1, MZF1,
N4BP1, N4BP2L2, NAA10, NAA16, NAA20, NAA25, NAA35, NAA38, NAA50, NAA60, NAALAD2, NAB1, NABP1, NACA, NACAP5, NACC1, NADSYN1, NAGK, NAGLU, NAGPA, NAGPA-AS1, NAGS, NAIF1, NANOGP3, NANOGP8,
NAP1L1, NAP1L3, NAP1L4, NAPEPLD, NARF, NARS1, NAT1, NAT16, NAT9, NAV1, NAV2, NAV3, NAXD, NAXEP2, NBAS, NBDY, NBEAL1, NBPF1, NBR1, NCAM1, NCAM1-AS2, NCAPD3, NCAPG2, NCAPH, NCBP2,
NCBP2-AS1, NCBP2AS2, NCK1, NCKAP1, NCKAP1L, NCKAP5, NCKIPSD, NCLN, NCOA3, NCOA4, NCOA6, NCOA7, NCOR1, NCOR2, NCR3, NDC1, NDE1, NDFIP2-AS1, NDRG4, NDST1, NDST2, NDUFA10, NDUFA11, NDUFA12, NDUFA12P1,
NDUFA6-DT, NDUFA8P1, NDUFAB1, NDUFAF1, NDUFAF4, NDUFAF6, NDUFB1, NDUFB11, NDUFB2, NDUFB3, NDUFB4, NDUFB4P8, NDUFB5, NDUFB7, NDUFB9P1, NDUFC2, NDUFC2-KCTD14, NDUFS2, NDUFS3, NDUFS5, NDUFS6P1, NDUFS7, NDUFS8, NDUFV1, NDUFV2,
NDUFV3, NECAB3, NECTIN2, NECTIN3, NEDD4L, NEDD8, NEDD9, NEGR1, NEIL1, NEIL2, NEK2, NEK2-DT, NEK3, NEK4, NEK5, NEK7, NELFA, NELFCD, NELL2, NEMF, NET1, NEU1, NEU3, NEURL1-AS1, NEURL2,
NEURL4, NEUROD2, NEUROD6, NEXN, NF1, NF2, NFASC, NFAT5, NFATC1, NFATC3, NFATC4, NFE2, NFE2L2, NFIA, NFIB, NFIC, NFIX, NFKBID, NFKBIZ, NFRKB, NFS1, NFU1, NGDN, NHERF1, NHERF4,
NHLRC1, NHLRC2, NHLRC3, NHP2, NHSL1, NHSL2, NHSL3, NICN1, NIF3L1, NIFK-AS1, NIFKP2, NIFKP5, NIN, NINJ2, NINJ2-AS1, NIP7, NIPA1, NIPAL2, NIPBL, NIPSNAP1, NIPSNAP2, NISCH, NKAIN1, NKAP, NKAPP1,
NKRF, NKTR, NKX2-5, NLGN1, NLK, NLN, NLRC5, NLRP1, NLRP12, NLRP2, NLRP3, NMB, NME1, NME1-NME2, NME2, NME5, NME6, NMI, NMRAL2P, NMT1, NMT2, NNMT, NOC2L, NOL10, NOL11,
NOL12, NOL3, NOL8, NOL9, NOM1, NOMO1, NOMO2, NOMO3, NONO, NOP2, NOP56, NOP58, NOPCHAP1, NORAD, NOS1, NOS1AP, NOS2, NOS3, NOSIP, NOSTRIN, NOTCH1, NOVA1, NOVA1-DT, NOXA1, NPAS1,
NPAS2, NPAT, NPC1, NPDC1, NPEPPS, NPHS1, NPL, NPLOC4, NPM1P25, NPM2, NPPA-AS1, NPPB, NPR3, NPRL3, NPTN, NQO2, NR0B2, NR1D2, NR1H3, NR1H5P, NR1I2, NR1I3, NR2C1, NR2C2, NR2C2AP,
NR2F2, NR2F2-AS1, NR3C1P1, NR3C2, NR4A1, NR4A2, NRAD1, NRAS, NRAV, NRBP1, NRDC, NRDE2, NREP, NRF1, NRG4, NRM, NRP1, NRP2, NRSN2, NRXN1, NSD1, NSD2, NSD3, NSG2, NSL1,
NSMAF, NSMCE1-DT, NSMF, NSRP1, NSUN2, NSUN4, NSUN6, NT5C, NT5C2, NT5C3A, NT5C3B, NT5DC3, NT5M, NTAN1, NTAQ1, NTM, NTNG1, NTPCR, NTRK3, NUAK1, NUBPL, NUCB1, NUCB2, NUCKS1, NUCLEOLIN,
NUDC, NUDCD3, NUDT7, NUF2, NUGGC, NUMA1, NUP107, NUP153, NUP155, NUP160, NUP188, NUP205, NUP210P1, NUP214, NUP43, NUP50, NUP50-DT, NUP85, NUP88, NUP93, NUP93-DT, NUP98, NUS1, NUSAP1, NUTM1,
NUTM2B-AS1, NVL, NWD1, NXN, NXNL1, NXT1, NYAP1, OAF, OASL, OASL2P, OAT, OAZ1, OAZ2, OBI1, OBSCN, OCEL1, OCIAD2, OCM, ODAD2, ODF2, ODF2L, ODF4, OFD1P17, OGA, OGFOD3,
OGT, OIP5, OLA1, OLA1P2, OLAH, OLFM1, OLFML3, OLMALINC, OLR1, OOEP, OOSP1P1, OPA1, OPLAH, OPTN, OR11A1, OR1E2, OR1I1, OR2A4, OR2A7, OR2AE1, OR2B2, OR2C1, OR2F1, OR2H1, OR2H2,
OR2U2P, OR2W6P, OR4C5, OR4X2, OR51A7, OR51I2, OR51N1P, OR52A5, OR5AZ1P, OR5BS1, OR5M8, OR6C75, OR6K1P, OR6M1, OR7E111P, OR7E47P, OR9K1P, ORAI2, ORC2, ORC3, ORC4, OSBP, OSBP2, OSBPL10, OSBPL11,
OSBPL1A, OSBPL6, OSBPL7, OSBPL8, OSBPL9, OSCAR, OSCP1, OSGEPL1, OSGIN1, OSMR, OSTCP1, OSTM1, OSTN-AS1, OTOAP1, OTOGL, OTUD5, OTUD7B, OTULIN, OTULINL, OXGR1, OXSR1, P2RX3, P2RX4, P2RX6, P3H2,
P3H3, P3H4, P4HA1, P4HA2, P4HB, PA2G4, PAAF1, PABIR2, PABIR3, PABPC1, PABPC1L, PABPC4, PABPN1L, PACRG-AS1, PACS1, PACSIN2, PADI3, PAFAH1B1, PAFAH1B3, PAFAH2, PAGR1, PAICS, PAICSP2, PAIP2B, PAK1IP1,
PAK3, PALLD, PALM, PALS2, PAM, PAM16, PANK1, PANK2, PAPLN, PAPOLA, PAPOLG, PAPSS1, PAQR5, PARAIL, PARK7, PARL, PARN, PARP1, PARP16, PARP2, PARP4, PARS2, PATJ, PATL1, PATZ1,
PAWR, PAX5, PAX9, PAXBP1, PAXIP1, PBK, PBX1, PBX2, PC, PCAT19, PCBD2, PCBP1, PCBP1-AS1, PCBP2, PCBP3, PCCA, PCCB, PCDH17, PCDHB12, PCDHB14, PCDHB15, PCDHGA1, PCDHGA7, PCDHGB1, PCDHGB7,
PCED1B, PCF11, PCGF3, PCGF6, PCID2, PCK2, PCLAF, PCM1, PCMT1, PCMTD1, PCMTD2, PCNT, PCNX1, PCNX2, PCOLCE, PCP4, PCSK1, PCSK9, PCTP, PCYOX1, PCYT1A, PCYT1B, PCYT2, PDCD2L, PDCD4,
PDCD5, PDCD6, PDCD6IP, PDCD7, PDCL3, PDCL3P6, PDE11A, PDE11A-AS1, PDE1B, PDE3A, PDE4B, PDE4C, PDE4D, PDE7A, PDE7B-AS1, PDE8A, PDE8B, PDE9A-AS1, PDF, PDGFB, PDGFC, PDGFRA, PDHA1, PDHA1P1, PDHX,
PDIA3, PDIA4, PDIA6, PDK2, PDLIM1, PDLIM2, PDLIM3, PDLIM5, PDP2, PDPK1, PDRG1, PDS5A, PDS5B, PDSS1, PDXP, PDZD2, PDZD9, PDZK1, PDZK1IP1, PDZRN3, PEAK1, PEBP1, PEG13, PELATON, PELP1,
PELP1-DT, PEMT, PER1, PER2, PEX10, PEX11G, PEX14, PEX2, PEX3, PF4, PFAS, PFDN1, PFDN5, PFKFB1, PFKFB2, PFKFB3, PFKFB3-AS1, PFKFB4, PFKM, PFKP, PGAM1P11, PGAM4P2, PGAP1, PGAP2, PGAP3,
PGAP6, PGBD4, PGC, PGCKA1, PGD, PGDP1, PGK1, PGLS, PGLS-DT, PGM5P2, PGR, PGRMC2, PGS1, PHACTR2, PHACTR3, PHACTR4, PHAF1, PHAX, PHB1, PHC1, PHC2, PHEX, PHF10, PHF12, PHF19,
PHF21A, PHF3, PHF5AP4, PHF7, PHF8, PHIP, PHKB, PHKG1, PHLDA1, PHLDB1, PHLDB3, PHLPP1, PHLPP2, PHOSPHO1, PHRF1, PHTF1, PHTF2, PHYH, PHYHD1, PHYKPL, PI15, PI4K2A, PIAS2, PIF1, PIGB,
PIGC, PIGG, PIGH, PIGL, PIGQ, PIGU, PIGV, PIH1D1, PIK3AP1, PIK3C2B, PIK3C2G, PIK3C3, PIK3CA, PIK3CA-DT, PIK3CD-AS1, PIK3IP1, PIK3R1, PIK3R2, PIK3R4, PIM1, PINLYP, PIP4K2B, PIP4K2C, PIP5K1A, PIP5KL1,
PIPOX, PISD, PISRT1, PITPNA, PITPNC1, PITX1, PITX1-AS1, PIWIL3, PJA2, PJVK, PKD1L2, PKD1L3, PKD1P6, PKD2, PKIA, PKIB, PKIG, PKLR, PKM, PKMYT1, PKN2, PKN2-AS1, PKN3, PKNOX1, PKP2,
PLA2G1B, PLA2G4C, PLA2G6, PLAA, PLAAT2, PLAC8, PLAC9, PLAGL1, PLAGL2, PLAT, PLAU, PLAUR, PLBD2, PLCD4, PLCE1, PLCE1-AS1, PLCG1, PLCG1-AS1, PLCL2, PLCXD1, PLCXD2, PLD1, PLD3, PLD6, PLEKHA1,
PLEKHA3, PLEKHA5, PLEKHB2, PLEKHF1, PLEKHG1, PLEKHG2, PLEKHG6, PLEKHH1, PLEKHH3, PLEKHJ1, PLEKHM1, PLEKHM1P1, PLEKHM3, PLEKHO1, PLIN3, PLK1, PLK2, PLK3, PLOD1, PLPP3, PLPP5, PLPP6, PLPPR1, PLPPR2, PLS1,
PLS3, PLS3-AS1, PLSCR4, PLVAP, PLXDC1, PLXNA4, PLXNC1, PMM1, PMPCB, PMS2CL, PMS2P12, PMS2P3, PMS2P4, PMVK, PNKP, PNLDC1, PNLIPRP1, PNMA2, PNMA6E, PNN, PNO1, PNPLA1, PNPT1, PNRC2, POC1B-GALNT4,
POC5, PODXL, POFUT3, POGZ, POLB, POLD3, POLD4, POLDIP3, POLE, POLE2, POLE3, POLG2, POLI, POLM, POLN, POLR1HASP, POLR2D, POLR2E, POLR2F, POLR2G, POLR2J4, POLR2M, POLR3A, POLR3B, POLR3C,
POLR3E, POLR3G, POLR3K, POLRMT, POM121L2, POMT1, PON2, POPDC3, POR, POU2AF1, POU2F3, POU3F3, POU5F1P3, POU6F1, POU6F2, POU6F2-AS1, PPARA, PPARD, PPARGC1A, PPCDC, PPEF1, PPEF2, PPFIA1, PPFIA2, PPFIA3,
PPFIBP1, PPHLN1, PPIA, PPIAP27, PPIAP30, PPIAP68, PPIAP81, PPIAP83, PPIB, PPID, PPIL3, PPIL4, PPM1B, PPM1F, PPM1H, PPME1, PPOX, PPP1CC, PPP1R11, PPP1R12A, PPP1R12B, PPP1R14D, PPP1R16A, PPP1R16B, PPP1R21,
PPP1R2C, PPP1R8, PPP1R9A, PPP1R9B, PPP2CA, PPP2CB, PPP2R1A, PPP2R2A, PPP2R2D, PPP2R3C, PPP2R5C, PPP2R5D, PPP2R5E, PPP4C, PPP4R1, PPP5C, PPP5D1P, PPP6R1, PPP6R3, PPRC1, PPT1, PRAME, PRAME-AS, PRAMEF31P, PRAP1,
PRC1, PRC1-AS1, PRCC, PRCD, PRDM1, PRDM11, PRDM15, PRDM16, PRDM2, PRDM5, PRDX1, PRDX5, PRDX6-AS1, PRELID1, PRELID2, PRELID3A, PRELID3BP4, PREX1, PRICKLE1, PRICKLE2, PRICKLE3, PRIM1, PRKAA1, PRKAB1, PRKAB2,
PRKACA, PRKAG1, PRKAG2, PRKAR2A, PRKCH, PRKCQ-AS1, PRKCZ, PRKD3, PRKDC, PRKG1, PRKRA, PRKRIP1, PRM3, PRMT1, PRMT2, PRMT2IP, PRMT3, PRMT5, PRMT6, PRMT7, PRMT9, PRNT, PRO1804, PROCA1, PRODH2,
PROM2, PRORP, PROS1, PROSER1, PROSER3, PROX1, PROX1-AS1, PRP4K, PRPF18, PRPF3, PRPF31, PRPF39, PRPF4, PRPF40A, PRPF40B, PRPF8, PRPH2, PRPS1P1, PRPSAP1, PRR11, PRR12, PRR13, PRR15, PRR19, PRR27,
PRR5, PRR5L, PRR7, PRRC2A, PRRC2B, PRRC2C, PRRG1, PRRG2, PRRT2, PRRX1, PRSS27, PRSS33, PRSS38, PRSS41, PRSS48, PRSS53, PRSS59P, PRTG, PRTN3, PRUNE1, PRUNE2, PRXL2A, PSAP, PSD2-AS1, PSD3,
PSD3-AS1, PSEN1, PSEN2, PSENEN, PSG1, PSG11, PSG3, PSG4, PSG6, PSMA1, PSMA2, PSMA2P3, PSMA3-AS1, PSMA4, PSMA5, PSMA6, PSMB1, PSMB10, PSMB2, PSMB3, PSMB3P1, PSMB4, PSMB9, PSMC1, PSMC1P5,
PSMC3IP, PSMD1, PSMD11, PSMD12, PSMD14, PSMD2, PSMD2P1, PSMD3, PSMD4, PSMD6, PSMD6-AS2, PSMD8, PSMD9, PSME2P5, PSME3IP1, PSMF1, PSMG3, PSMG3-AS1, PSPC1, PSTK, PTAR1, PTBP1, PTCD1, PTCD2, PTCD3,
PTCH1, PTCH2, PTDSS2, PTEN, PTER, PTGER4, PTGES2, PTGES3L, PTGR1, PTGR2, PTGS2, PTHLH, PTK2, PTK6, PTK7, PTOV1, PTOV1P1, PTP4A1, PTP4A2, PTPA, PTPN11, PTPN12, PTPN2, PTPN21, PTPN22,
PTPN23, PTPN4, PTPN7, PTPN9, PTPRA, PTPRF, PTPRG, PTPRK, PTPRM, PTPRQ, PTPRR, PTPRZ1, PTRH1, PTRH2, PTTG1, PUDP, PUDPP3, PUM1, PUM2, PUM3, PURB, PURPL, PUS1, PUS10, PUS7,
PVT1, PWWP3A, PXDC1, PXDN, PXK, PXMP4, PXN, PXN-AS1, PXYLP1, PYCR1, PYCR2, PYDC1, PYGL, PYGM, PYGO2, PYM1, PYURF, QARS1, QKI, QPCTL, QPRT, QRICH1, QSER1, QSOX2, QTGAL,
QTMAN, QTRT1, QTRT2, R3HCC1, R3HDM2, R3HDM4, RAB10, RAB11A, RAB11FIP1, RAB11FIP2, RAB11FIP3, RAB12, RAB13, RAB18, RAB19, RAB20, RAB21, RAB23, RAB25, RAB26, RAB27A, RAB27B, RAB2A, RAB30, RAB31,
RAB33B, RAB33B-AS1, RAB37, RAB39A, RAB3GAP1, RAB40A, RAB40B, RAB40C, RAB4A, RAB4B, RAB5C, RAB8A, RABAC1, RABEP1, RABEPK, RABGAP1L, RABGAP1L-AS1, RABGEF1, RABGGTA, RABGGTB, RABL6, RAC1, RACGAP1, RACK1, RAD1
